# positive regulation of interleukin-4 production

Organism: Bos taurus
Source: Gene Ontology annotations
Aspect: biological process
Evidence codes: IEA electronic annotation; ISS sequence or structural similarity

Any process that activates or increases the frequency, rate, or extent of interleukin-4 production.

Genes annotated directly (6):
- IL1RAP (interleukin 1 receptor accessory protein): involved in, IEA
- CEBPB (CCAAT enhancer binding protein beta): involved in, IEA; ISS
- IRF4 (interferon regulatory factor 4): involved in, IEA
- SYK (spleen associated tyrosine kinase): involved in, IEA
- CD28 (CD28 molecule): involved in, IEA; ISS
- FCER1G (Fc epsilon receptor Ig): involved in, ISS; IEA

Genes annotated directly: involved in, ISS (4):
- GATA3 (GATA binding protein 3)
- CD40LG (CD40 ligand)
- ZP3 (zona pellucida glycoprotein 3)
- NLRP3 (NLR family pyrin domain containing 3)

Identifier: GO:0032753
Synonyms: positive regulation of IL-4 production; up regulation of interleukin-4 production; up-regulation of interleukin-4 production; upregulation of interleukin-4 production
Parent terms: is a positive regulation of cytokine production; is a regulation of interleukin-4 production
Regulates: positively regulates interleukin-4 production
